Organism: Xenopus laevis
Source: Gene Ontology annotations
Aspect: cellular component
Evidence codes: IEA electronic annotation

Genes annotated directly (1):
- atp12a.L: part of, IEA

Further genes annotated to more specific terms (45):
atp1a1.L, atp1b1.L, atp1b1.S, atp1b2.L, atp1b2.S, atp1b3.L, atp1b3.S, atp1b4.L, atp4b.L, atp4b.S, atp6v0a1.L, atp6v0a1.S, atp6v0a2.L, atp6v0a4.L, atp6v0b.L, atp6v0b.S, atp6v0c.L, atp6v0c.S, atp6v0d1.L, atp6v0d2.L, atp6v0e1.L, atp6v0e1.S, atp6v0e2.S, atp6v1a.L, atp6v1a.S,
atp6v1al.L, atp6v1b1.L, atp6v1b2.L, atp6v1b2.S, atp6v1c1.L, atp6v1c1.S, atp6v1c2.L, atp6v1c2.S, atp6v1d.L, atp6v1d.S, atp6v1f.L, atp6v1f.S, atp6v1g1.S, atp6v1g2.L, atp6v1g2.S, atp6v1g3.L, atp6v1g3.S, atp6v1h.L, atp6v1h.S, tcirg1.L

GO term: cation-transporting ATPase complex
Protein complex that carries out the reaction: ATP + H2O + cation(out) = ADP + phosphate + cation(in).
Identifier: GO:0090533
Parent terms: is a ATPase dependent transmembrane transport complex
Child terms with annotated genes: sodium:potassium-exchanging ATPase complex (10); proton-transporting V-type ATPase complex (35)
